Organism: Bos taurus
Source: Gene Ontology annotations
Aspect: molecular function
Evidence codes: IEA electronic annotation

Genes annotated directly (2):
- GATB (glutamyl-tRNA amidotransferase subunit B): enables, IEA
- QRSL1 (glutaminyl-tRNA amidotransferase subunit QRSL1): enables, IEA

Further genes annotated to more specific terms (7):
ASNS, CAD, CPS1, GATC, GMPS, NADSYN1, PFAS

GO term: carbon-nitrogen ligase activity, with glutamine as amido-N-donor
Catalysis of the transfer of the amide nitrogen of glutamine to a substrate. Usually composed of two subunits or domains, one that first hydrolyzes glutamine, and then transfers the resulting ammonia to the second subunit (or domain), where it acts as a source of nitrogen.
Identifier: GO:0016884
Parent terms: is a ligase activity, forming carbon-nitrogen bonds
Child terms with annotated genes: GMP synthase (glutamine-hydrolyzing) activity (1); NAD+ synthase (glutamine-hydrolyzing) activity (1); asparagine synthase (glutamine-hydrolyzing) activity (1); carbamoyl-phosphate synthase (glutamine-hydrolyzing) activity (2); phosphoribosylformylglycinamidine synthase activity (1); glutaminyl-tRNA synthase (glutamine-hydrolyzing) activity (3)
